regulation of toll-like receptor signaling pathway
Mus musculus, Gene Ontology annotations

Any process that modulates the frequency, rate, or extent of toll-like receptor signaling pathway.

Identifier: GO:0034121
Synonyms: regulation of TLR signaling pathway; regulation of toll-like receptor signalling pathway
Parent terms: is a regulation of pattern recognition receptor signaling pathway
Regulates: regulates toll-like receptor signaling pathway
Child terms with annotated genes: negative regulation of toll-like receptor signaling pathway (28); positive regulation of toll-like receptor signaling pathway (8); regulation of MyD88-dependent toll-like receptor signaling pathway (9); regulation of MyD88-independent toll-like receptor signaling pathway (2)
Aspect: biological process
Evidence codes: IEA electronic annotation; IMP mutant phenotype; ISO sequence orthology; NAS non-traceable author statement

Genes annotated directly (10):
- Esr1 (estrogen receptor 1 (alpha)): acts upstream of or within, IMP PMID:22659029
- Gfi1 (growth factor independent 1 transcription repressor): involved in, ISO
- S100a9 (S100 calcium binding protein A9 (calgranulin B)): involved in, NAS PMID:23123827; NAS PMID:25597447
- S100a8 (S100 calcium binding protein A8 (calgranulin A)): involved in, NAS PMID:22489132; NAS PMID:25597447
- Sir2l1 (SIR2 antiphage like 1): involved in, IEA; ISO
- Tasl (TLR adaptor interacting with endolysosomal SLC15A4): involved in, IEA
- Tasl2 (TLR adaptor interacting with endolysosomal SLC15A4 2): involved in, IEA
- App (amyloid beta precursor protein): involved in, ISO
- Cd36 (CD36 molecule): involved in, IEA; ISO
- Mfhas1 (malignant fibrous histiocytoma amplified sequence 1): involved in, IMP PMID:20616063

Complexes and other annotated entities (4):
- Calprotectin heterodimer: involved in, NAS PMID:25597447
- Calprotectin heterotetramer: involved in, NAS PMID:25597447
- S100A8 complex: involved in, NAS PMID:22489132
- S100A9 complex: involved in, NAS PMID:23123827

Further genes annotated to more specific terms (34):
Akt1, Arrb2, Cactin, Ccdc134, Cd300a, Cd300lf, Gdi1, Gpr108, Gps2, Hsp90b1, Ikbip, Irak3, Irf1, Irf4, Irf7, Lgr4, Lrch4, Lrrc14, Nfkbil1, Nlrp6, Otud4, Pdpk1, Pik3ap1, Ptgs2os, Rnf115,
Sarm1, Smad6, Smpdl3b, Smurf1, Smurf2, Tgfb1, Trim30a, Tyro3, Ywhae
